# Integral component of mitochondrial inner membrane

Organism: Homo sapiens
Source: Enrichr library Jensen COMPARTMENTS
Set type: proteins located in a subcellular compartment
Resource: http://compartments.jensenlab.org/

Genes (25):
- MCU (mitochondrial calcium uniporter)
- APOOL (apolipoprotein O like)
- L2HGDH (L-2-hydroxyglutarate dehydrogenase)
- CHCHD6 (coiled-coil-helix-coiled-coil-helix domain containing 6)
- SMDT1 (single-pass membrane protein with aspartate rich tail 1)
- TMEM11 (transmembrane protein 11)
- TIMM23B (translocase of inner mitochondrial membrane 23 homolog B)
- COQ2 (coenzyme Q2, polyprenyltransferase)
- PET100 (PET100 cytochrome c oxidase chaperone)
- TIMM17B (translocase of inner mitochondrial membrane 17B)
- MCUR1 (mitochondrial calcium uniporter regulator 1)
- MCUB (mitochondrial calcium uniporter dominant negative subunit beta)
- MICOS13 (mitochondrial contact site and cristae organizing system subunit 13)
- COX18 (cytochrome c oxidase assembly factor COX18)
- IMMT (inner membrane mitochondrial protein)
- PISD (phosphatidylserine decarboxylase)
- UQCC3 (ubiquinol-cytochrome c reductase complex assembly factor 3)
- TIMM23 (translocase of inner mitochondrial membrane 23)
- APOO (apolipoprotein O)
- CHCHD3 (coiled-coil-helix-coiled-coil-helix domain containing 3)
- PPOX (protoporphyrinogen oxidase)
- ETFDH (electron transfer flavoprotein dehydrogenase)
- COA3 (cytochrome c oxidase assembly factor 3)
- TIMM17A (translocase of inner mitochondrial membrane 17A)
- AFG3L2 (AFG3 like matrix AAA peptidase subunit 2)
